Aichi virus 1 VP0
Homo sapiens, Enrichr library Virus-Host PPI P-HIPSTer 2020

Set type: human proteins that interact, or are predicted to interact, with a virus or viral protein
Resource: http://phipster.org/

Genes (30):
- NPM1 (nucleophosmin 1)
- YWHAQ (tyrosine 3-monooxygenase/tryptophan 5-monooxygenase activation protein theta)
- YWHAH (tyrosine 3-monooxygenase/tryptophan 5-monooxygenase activation protein eta)
- CD8A (CD8 subunit alpha)
- B2M (beta-2-microglobulin)
- SFN (stratifin)
- LILRB2 (leukocyte immunoglobulin like receptor B2)
- STAT1 (signal transducer and activator of transcription 1)
- ITGA4 (integrin subunit alpha 4)
- TRIB3 (tribbles pseudokinase 3)
- GRB2 (growth factor receptor bound protein 2)
- CDK2 (cyclin dependent kinase 2)
- ELAVL1 (ELAV like RNA binding protein 1)
- ATM (ATM serine/threonine kinase)
- STAT3 (signal transducer and activator of transcription 3)
- YWHAG (tyrosine 3-monooxygenase/tryptophan 5-monooxygenase activation protein gamma)
- YWHAB (tyrosine 3-monooxygenase/tryptophan 5-monooxygenase activation protein beta)
- UBC (ubiquitin C)
- SMAD2 (SMAD family member 2)
- FN1 (fibronectin 1)
- YWHAZ (tyrosine 3-monooxygenase/tryptophan 5-monooxygenase activation protein zeta)
- LILRB1 (leukocyte immunoglobulin like receptor B1)
- BRCA1 (BRCA1 DNA repair associated)
- SUMO2 (small ubiquitin like modifier 2)
- SRC (SRC proto-oncogene, non-receptor tyrosine kinase)
- YWHAE (tyrosine 3-monooxygenase/tryptophan 5-monooxygenase activation protein epsilon)
- GSK3B (glycogen synthase kinase 3 beta)
- APP (amyloid beta precursor protein)
- VCAM1 (vascular cell adhesion molecule 1)
- ACBD3 (acyl-CoA binding domain containing 3)
